microRNA: gga-miR-1792
Species: Gallus gallus
Database: miRDB v6.0
Method: targets predicted by MirTarget, scored from 50 to 100; a score above 80 is most likely real

Predicted targets, score 90 to 100 (1):
- AP3D1 (adaptor related protein complex 3 delta 1 subunit)
